Gene list: vacuole fusion
Species: Homo sapiens
Database: Harmonizome dataset GO Biological Process Annotations 2023
Description: Merging of two or more vacuoles, or of vacuoles and vesicles within a cell to form a single larger vacuole. (Gene Ontology, GO_0097576)
Link: http://amigo.geneontology.org/amigo/term/GO_0097576
Set type: biological process
Association: gene-biological process associations from curated gene annotations
Measurement: association by literature curation

Genes (11):
CHMP4C, CHMP1B, VPS16, CHMP2A, CHMP2B, CHMP1A, CHMP5, CHMP6, CHMP3, CHMP7, CHMP4A
